ZC3H13
Homo sapiens, miEAA, miRTarBase mature

microRNAs (11):
- hsa-miR-218-5p
- hsa-miR-374b-3p
- hsa-miR-412-3p
- hsa-miR-4509
- hsa-miR-4639-3p
- hsa-miR-4698
- hsa-miR-4744
- hsa-miR-520f-5p
- hsa-miR-6754-3p
- hsa-miR-6794-3p
- hsa-miR-6837-3p
